GO term: amino acid export across plasma membrane
Species: Homo sapiens
Database: Gene Ontology annotations
Description: The directed movement of amino acids from inside of a cell, across the plasma membrane and into the extracellular region.
Identifier: GO:0032973
Synonyms: amino acid efflux
Parent terms: is a amino acid transmembrane transport; is a export across plasma membrane
Aspect: biological process
Evidence codes: ISS sequence or structural similarity

Genes annotated directly (1):
- SLC38A5 (solute carrier family 38 member 5): involved in, ISS
